PMC6839454-kca-3-kca190051-s005.xlsx-Sheet1-48 Hr Down
Homo sapiens, Enrichr library Rummagene signatures

Study: PMC6839454
Set type: gene sets mined from supplementary tables of open-access papers
Resource: https://rummagene.com/

Labelled down (1135):
GDPD3, LRFN4, TRIM6, SLX1B, PMCHL2, CDHR2, TRIM13, NMU, SLC11A1, WFDC10B, CLIC3, IFT27, EVI2A, CYB5D2, CPEB1, SLX4IP, JAK3, CLHC1, FBXO39, FGF20, SLC40A1, GSTM4, RASGRP3, PARP2, MCC,
REP15, NR1I3, GALM, USP4, LIPC, SSUH2, POU3F4, NRARP, ARHGAP11A, MESP2, NME2, STAT3, SCAMP5, LAMP5, RIMBP3C, PDP1, MARVELD3, CERKL, BST1, RAB37, HIGD2A, PSIP1, ABCG2, FAM13A, LIN7A,
CFAP251, TMEM191B, FKBP6, HNF4A, PAK6, PCDHGC4, JKAMP, IL12RB1, TMEM51, PTPDC1, HPGD, HID1, PTCD1, STX19, BARD1, TNNT2, MPDU1, SLC2A10, S1PR2, CCDC68, UGT1A3, FAM25G, PEAR1, UGT1A5, PSMC3IP,
LYSMD1, PDLIM3, ARL14, ZCWPW1, SNX21, ADTRP, TDRKH, ATXN7L1, TTC21A, DET1, GRIK5, MAPRE2, CDH23, VRK3, PRSS3P2, FZD9, DNLZ, ALOX5, UTP14C, CHL1, ARX, CRABP2, MRM1, CCDC7, TLK2,
JAG2, BMI1, ECHDC2, CYP3A43, TMEM81, RCN3, RPS6KL1, CRYBG2, PRSS2, FAM193A, SLC47A1, BAIAP3, EFNB3, TFEB, KRT80, BNIP1, CPA6, ZDHHC19, HESX1, MAGIX, ZNG1C, VEZT, PRRX2, ZNF722, KCNK7,
PSG1, FAM110A, DNAI3, PMFBP1, PID1, SYCE3, H4C12, NUDT6, KRT32, WDR72, HES6, AURKC, ZNF219, CLDN12, ALG1, CEACAM5, ZNF385C, DAPL1, SERPINF2, RPP14, NPPC, LAMA2, HLA-DRB3, SCUBE1, MCTP2,
OR2A4, PTP4A3, GCSAM, H4C1, CARNS1, DROSHA, FOXE1, TSTD1, RDM1, DEPDC5, NOSTRIN, CCBE1, CAPN3, MITF, SLX1A, PPP1R36, APOA4, SERHL2, KCNIP1, PIPOX, CA7, PSG6, RHD, ZNF486, PSG3,
ANG, RPAIN, MGARP, H4C14, STOML1, PCP4, DEPDC7, GCKR, CDK15, ARMCX3, ARHGAP19, DNAJC22, PLIN1, ABHD1, SOX15, PDE4D, DLX1, NEURL4, RASAL1, POU6F2, WDR93, SLC2A4, SCNN1A, NR4A1, GSN,
SLC9B1, DTX1, NME1-NME2, CBY3, H4C2, CCNT2, SYP, CTU2, ZNF679, MMP28, ZSCAN5B, ZNF735, SYT15B, MYO5A, RTKN2, CDKL2, ZRANB3, TRIM54, ASB9, TVP23B, SPATA17, RAB40A, ARMC9, ZFP3, NR1H4,
NCCRP1, ZFYVE28, MASP2, PSEN1, SYT1, IFT122, RPRM, RDH16, ACSF2, LPP, NCBP3, UGT2B11, NOXRED1, GPR162, FOXRED1, MUC1, KCNJ8, ZNG1B, NEIL1, EML2, H4C15, MLH3, PLEKHH3, KATNAL2, SLC60A1,
TNRC6B, MATCAP1, ZSWIM8, TREX2, ZNF880, CARD14, MYBBP1A, MSANTD3-TMEFF1, TCOF1, GRAMD1C, FASTKD2, EFNA3, UNKL, TVP23C, ARSG, UGT2B15, C1QTNF2, RIPPLY1, RPL21, GDF9, RAB19, CA14, DENND5A, ANXA9, GSTM1,
SPATA7, LRRC36, STX8, DYNLT4, TTF1, XKR5, PCDHGA1, ZNF142, ENPP2, CPAP, SHOX2, ADCY10, ARNT, ACADVL, MSRB3, TMEM91, PTGFR, TRIM7, FGF13, PRR29, FAM167B, AMBP, GM2A, GPHRA, HOXA13,
GZMM, SLN, PRKACB, SIRT2, ENO4, PTK6, PMCHL1, FANCC, CHRDL1, ICA1, NCKIPSD, NFE2L2, TRIQK, PDHA2, RLN1, HLA-DRB5, KCNN4, COL17A1, PHKB, MYBPH, CGB1, AMACR, UGT2B4, XPA, GLCE,
CDC45, MYH11, CATSPERZ, PSG8, ANXA8L1, NLGN1, PCDHB6, PDZK1P1, KCNF1, TRABD2B, FAM24A, PRORP, VSIG8, NRF1, CTSV, SYNRG, ERCC6L2, TSPAN17, NECAP2, PARN, H2AC25, TRAF3IP2, GLI2, MBOAT1, SLC1A3,
MOB3C, VNN1, IZUMO4, CALHM6, KLRG1, CSF1R, RNF212, CD160, CCR10, VSIG10L, LDB3, KIAA0825, PTPRB, CHRNA10, UBXN10, PMCH, LGALS12, CPT1C, TATDN3, VWA5A, PDE4DIP, JMJD1C, FCAMR, LGR6, TMEM98,
CACNB4, B4GALT2, GNGT1, ANKS1B, GLT8D2, H2BW1, PAX6, FBXO43, DDAH1, HAUS8, AANAT, RASSF5, LHB, PPIL3, INHA, HEY1, KIF9, TUBA3D, HOXD11, CEP41, ADARB1, KLF8, DNAJB12, TRPV4, ENTPD1,
MAPKAPK5, H4C9, BAALC, NREP, CASP2, COPZ2, HPDL, PRSS27, CCM2L, SLC47A2, DYSF, CLEC4A, CLDN18, SEMA4G, EEF2KMT, ARTN, TVP23C-CDRT4, NRG1, PRSS3, SLC25A45, SLC46A2, ANXA8, CGB5, GPHRB, CCDC154,
COX16, SLC52A1, MSLN, RABEP1, TBCK, BCAT2, CAMTA2, TSPAN10, FOXO4, CLXN, SLC10A4, TMEM176A, ABCB9, SLC18B1, FANCD2OS, CCT6B, PTPRO, CHD3, BMP4, MMP25, PKD1L2, MNDA, H2BC11, GBGT1, CILK1,
ALS2CL, KDM8, PLA2G4A, ITGA2, KRT13, RNF224, PCDHB11, MRPL42, GPAT2, ENPP1, PNMA8A, FUT7, SYTL2, ARHGDIB, ASPRV1, CPZ, C8G, TUBA3C, GPT, RLN2, CAPS2, RBM14, TESC, NME2P1, CPED1,
CTC1, KRT7, H4C5, P4HTM, PLEKHN1, DLG4, MPPE1, DIXDC1, TRAF3IP3, TMEM191C, KCNH2, HLA-DRB4, SLC25A12, ZNG1A, KCNRG, GPR85, LLGL2, KCNA5, NUTM2A, MFSD11, SUGCT, SLFNL1, MPDZ, LTBP1, DIP2A,
CGB8, FSBP, ZNF518A, TMEM67, NUDT9, TRAPPC2, CEACAM1, CLCN2, NEK3, RAB30, MYOZ3, MKS1, TM4SF19, SLC12A4, ZSCAN5A, RAB40B, KNSTRN, ORC4, HOXA4, ZNF878, EXTL2, TP53TG5, TIMD4, F13A1, FAM53C,
MME, SLC9A9, EDA, HOXC11, RAB44, ANKRD61, L3MBTL1, CPXM1, NKAPL, SLC34A1, CACNA2D2, TAFA2, IRF6, FBXL6, PSG4, NUTM2D, PCDH7, CLIP3, EMILIN1, SPHK2, TMEM88, CEACAM6, TMEM139, FOXM1, PLEKHA7,
ESR2, DRC2, TCEAL3, MIPOL1, CCDC69, ISCA2, CNN1, MFAP3L, KLHDC9, ESYT3, LMOD1, KRT15, CXCR3, STEAP1B, CCDC106, PNKD, H2AC8, NDRG3, ATP8B3, TMEM107, MAP7D3, TRAPPC13, GPR37L1, HLA-DRB1, LRRFIP2,
TNRC6C, H4C8, RGL3, ILF3, TMEM217, RAB17, SORBS2, DIAPH3, DUS2, ALDH1L2, FBXO28, TCEAL5, PHKA1, DLG3, TMC4, LMO1, RIMBP3, SLC27A5, GLDC, PLAC9, AMT, CTSL, CHN2, FZD4, SLC52A2,
GPBAR1, KIAA1755, PALM3, HIGD2B, DTNA, BRPF1, DRC5, MSI1, WDR20, H4C6, FANCL, TOR2A, GSTCD, COL16A1, PPP6R3, CMKLR2, ATP11C, KCNV1, KAZALD1, ZHX1, PRG4, SERPINA5, RSRC2, DPP8, RBP1,
ZC2HC1C, MAP3K6, RPGRIP1, KHK, TOX2, GJC3, H2AC4, SSBP2, LPAR4, CYSRT1, SULT1A3, UGT2B7, LRRC20, AIFM2, NFRKB, CYP2C18, SYT15, RBM14-RBM4, TMEM129, INTS9, SLC2A14, PAQR6, ACSS1, XCL2, SELENBP1,
FAM3D, FAM131C, ITGA10, H4C11, IL6ST, NMNAT3, CCDC110, NIPAL1, RPUSD3, TMEFF1, CARD9, LRRC8D, DIPK1A, ICAM5, ISOC2, ZNF561, MMP19, TTC32, RHNO1, PPP4R1, CENPA, GBF1, FMO5, ZFAND5, PCDHB12,
MYO1F, SACK1C, SLC38A11, ELAC2, AIFM3, H4C16, IFT38, BAIAP2L2, PLCB1, ERN2, INPP4A, IVL, ZMYM2, RHCE, CRIP3, WWC1, TMEM229A, ZP1, RNASE4, RAB43, PCCA, KAT5, LCTL, NPW, IRX4,
PILRB, RAB3A, TTLL3, HCN4, VAMP1, KLF7, TMEM8B, TXNDC5, SLC39A5, CNTNAP3B, DUS4L, SLC22A14, ZNF583, TMEM156, STEAP1, SLC23A1, CFAP157, PDZRN3, KIAA0586, FAM184B, SCARF1, SLC6A20, TXNRD1, PLSCR3, ZNG1F,
GAL3ST4, SAP30L, NAPEPLD, CEACAM7, PHACTR4, RPH3AL, PRR5L, CHRM4, SPINK13, KYNU, ZNF506, CENPV, SRGN, LEMD1, PRODH, PLEKHG6, SMIM24, JAKMIP1, VLDLR, UFSP2, AOX1, HECW1, CYP26C1, ZNF160, CEND1,
CNTNAP3, FAM168A, UGT1A4, STARD5, SERPINB5, TRPV1, SACK1B, SLC68A1, WFDC10A, GCNT1, CGB3, SYNE2, KCNQ5, CCDC51, KATNAL1, MED18, TAFA5, PMS1, PHF10, H4C4, GSKIP, CYTH2, MATCAP2, ZBED6, LY96,
ZNF473, CUL7, DNASE1L2, MMP16, OR2A7, CFAP210, ZNF562, DRC11, LDHD, PIP5K1A, SLC66A2, CLDND2, ZKSCAN3, WDCP, WNK4, TBXA2R, LNX1, IRX6, AFAP1L1, GRIA3, PEPD, ATG9B, CEP128, EAF2, NUTM2F,
TOMM20L, GTPBP8, DCTN3, COL4A3, FUZ, MLXIPL, RGS16, YIF1B, NNT, FKBP14, BNC2, BUB1B-PAK6, RBBP4, CCDC163, GJB5, IFNAR2, RORC, HOXC5, FAM24B, DRD2, CDKN3, SLC26A6, FCER1G, SCN2A, TFR2,
NR2F1, GDPD1, LMTK1, MBNL3, ST3GAL6, RIMS2, KCNN1, ALDH3A1, MECR, TNFSF13, CYTH4, RPGRIP1L, SLC2A3, THEMIS2, CCNDBP1, FBXL20, MBLAC2, COMMD3-BMI1, FAR2, FAS, ZNG1E, P2RX7, XCL1, ARID5B, DRC12,
BBS9, AADAT, PLVAP, ANGPTL8, TSTD2, H4C3, TPRA1, FAM184A, PLA2G4C, CHST13, HERC6, SWSAP1, HERC3, GJB1, FUOM, RAPSN, TWIST2, NCK1, PAN2, LAYN, PABIR3, CPA4, NAGS, TBX1, PEX5,
CGB2, AP2A1, VEPH1, NFKBID, SLCO2A1, TTYH2, SFRP4, SHF, HSD17B1, PLCH1, FAM86B2, GIPR, INPP5D, SYTL1, ANAPC11, CYP4F3, ZFP37, FARP2, ACTN2, RASGRP1, UBOX5, NETO2, SLC9A2, GUCY1A1, B3GNT3,
IVD, VPS11, SNAP23, GPR146, PCDHGA11, TMEM266, TRPA1, CD247, CCDC169, NRIP2, SCN5A, FGFR2, ZNF260, UBXN6, HHIP, ADAM28, FAM86B1, PRSS36, CENPS-CORT, MBIP, FAM170B, PYHIN1, TMEM52, ZSCAN5C, ITGAD,
NTNG1, PAOX, MCIDAS, INKA2, FBXO6, GNG2, FOXN3, NR3C2, FAM25A, IRAK1BP1, MROH6, INPP5J, PSG9, CATSPER2, BIRC5, SULT1A1, PSG7, H4C13, RNF122, POLR3E, NLRP1, PDZK1, MSRA, KEL, UGT2B28,
WARS2, CST6, NUTM2B, CFAP91, SFXN2, PPP1R3C, PLA2G6, SLAMF7, COMMD9, RANBP6, MYH13, CNNM2, FLRT1, DYNLRB2, RIPK3, RASD1, UNC5CL, SNAI3, HSPB2, PRSS1, AKNAD1, CKMT2, RFC5, NFIB, ALG1L2,
MATK, TRPC4AP, PMEL, KIAA0319, ZNF266, ASH2L, METTL27, PIK3C2B, KAT7, ZC3HAV1L, ATP1A2, NUTM2G, USP3, FABP7, AMN, SARS2, RAB40AL, CENPS, COL14A1, EFEMP1, POLN, WRNIP1, ACMSD, GNMT, NTNG2,
MMP11, PRELID2, MISP, MSL3, PGAM2, DCTN2, UGT2B10, DAW1, ACRBP, EXOC6, DGKI, CYS1, DYRK1B, HOMER1, SLCO2B1, BBIP1, GSTM5, LDHAL6B, ADA, CFAP141, ASB6, RAMP1, BTF3L4, RND2, DMAP1,
RIMBP3B, AK2, SLC24A5, GLB1L, MKNK1, CIB2, LRRC43, ZKSCAN4, DRC9, EXOC3L1, ZSCAN5DP, APBB1IP, CEP164, AQP3, KCNE3, RPS6KA4, FAM25C, SLC4A4, RFC1, MMP1, XPR1, GDAP1, SLC5A2, DMKN, MAFG,
SLC25A19, UBE4A, LDHAL6A, GSG1L, NCAPG, MAP3K12, MVK, CYP3A5, SULT1A4, HSD17B6, PIDD1, RNF185, PREPL, TMEM217B, SPC24, TMEM273, CNTNAP3C, SP5, DPYSL5, PDLIM7, MAD1L1, UTP14A, UGT2B17, CISH, FMN1,
EVI5L, DERL3, ARRB2, PELI3, KCP, BGLAP, ZNF347, EFR3B, SDCBP2, NECAP1, NYX, NOL10, THRA, UBE2W, MAPK8IP2, NUP62CL, SLC26A9, CHRD, MAK, CCDC148, ITGA7, MDFIC, SPINK5, TMEM44, CDK20,
ARHGAP42, GBP5, SULT1A2, MINDY1, SERHL, ABCC10, FAM161A, FAIM, LYPD3, CACNA1A, LARGE2, ATE1, PTGER2, AOC2, MEIS1, DENND2A, CGB7, STRA6, NUTM2E, STUM, ZYG11A, ZNF665, TUT4, KIF23, SAFB,
SYNGR4, GIP, CDCA7L, SGO1, TMEM176B, ENPP3, PCDHGA4, GPR3, MOB3B, NEDD4L
